Curated Gene Ontology annotations of one organism
Evidence codes: IDA direct assay

negative regulation of translation (biological process, GO:0017148)
- RIP1 (Heterotepalin-4): involved in, IDA PMID:17258249

hydrolase activity (molecular function, GO:0016787)
- RIP1: enables, IDA PMID:17258249

rRNA N-glycosylase activity (molecular function, GO:0030598)
- RIP1: enables, IDA PMID:17258249

Organism: Phytolacca heterotepala
